microRNA set: establishment of monopolar cell polarity (GO:0061162)
Species: Mus musculus
Database: miEAA, GO Annotations indirect mature

microRNAs (4):
mmu-miR-146a-5p, mmu-miR-223-3p, mmu-miR-301b-3p, mmu-miR-425-5p
